Organism: Caenorhabditis elegans
Source: Alliance of Genome Resources disease annotations
Evidence codes: IEA electronic annotation

Associated genes (3):
- Y87G2A.19 (LITAF domain-containing protein): implicated via orthology, IEA based on Litaf (Mmu)
- F36G3.3 (LITAF domain-containing protein): implicated via orthology, IEA based on LITAF (Hsa)
- F16F9.1 (LITAF domain-containing protein): implicated via orthology, IEA based on Litaf (Mmu)

Disease: Charcot-Marie-Tooth disease type 1C
A Charcot-Marie-Tooth disease type 1 that has material basis in heterozygous mutation in the LITAF gene on chromosome 16p13.
Identifier: DOID:0110151
Synonyms: Charcot-Marie-Tooth disease, demyelinating, type 1C; CHARCOT-MARIE-TOOTH DISEASE, TYPE IC; Charcot-Marie-Tooth neuropathy, type 1C; CMT1C; CMT, slow nerve conduction type C; hereditary motor and sensory neuropathy type 1C
Parent terms: is a Charcot-Marie-Tooth disease type 1; is a autosomal dominant disease
